Organism: Caenorhabditis elegans
Source: WormBase anatomy annotations

Genes expressed here (5):
- hcp-3 (Histone H3-like centromeric protein hcp-3): uncertain, WBPaper00005281
- egl-18 (Putative transcription factor egl-18): WBPaper00004833
- elt-6 (Transcription factor elt-6): WBPaper00004833
- nhr-2 (Nuclear hormone receptor family member nhr-2): uncertain, WBPaper00002779
- sup-37 (C2H2-type domain-containing protein): WBPaper00040986

Genes expressed here: enriched, WBPaper00061340 (299):
acs-2, agr-1, AH9.3, air-1, air-2, aqp-6, asp-4, ast-1, atg-10, bath-38, bmk-1, brc-1, brd-1, C02B8.1, C03B8.2, C03B8.3, C04A11.2, C06E7.4, C08F1.10, C09G4.4, C16C4.18, C23H4.6, C24F3.2, C27A7.5, C32B5.18,
C32B5.6, C39E9.12, C40A11.4, C43D7.8, C45B11.9, C50F4.6, cank-26, capg-2, cav-1, ccep-97, cdc-25.1, cdh-12, cdk-1, cdl-1, cdt-1, ceh-32, ceh-8, ces-2, chaf-2, chat-1, cks-1, clec-214, clec-266, coel-1, coh-1,
cpf-1, crim-1, csa-1, csc-1, ctf-8, cutl-16, cutl-20, cutl-29, cyb-1, cyd-1, cyp-44A1, dex-1, div-1, dlc-3, dyf-7, E01G4.5, E02C12.11, ect-2, efl-3, egl-1, egl-43, elof-1, enu-3.1, epg-8, erh-2,
F02E9.3, F09E5.7, F19G12.1, F19G12.3, F21D9.11, F22E5.20, F26A1.1, F26A3.1, F26F4.8, F28H6.8, F31B12.4, F33H2.3, F37A4.2, F40F4.7, F43C11.6, F45E4.6, F53H1.4, F54E7.9, F58D2.3, fbxb-10, fbxb-100, fbxb-105, fbxb-111, fbxb-18, fbxb-37,
fbxb-42, fbxb-43, fbxb-44, fbxb-45, fbxb-50, fbxb-51, fbxb-54, fbxb-66, fbxb-70, fbxb-74, fbxb-85, fbxc-18, fbxl-2, fbxo-11.2, fipr-26, flh-3, frm-2, frm-4, frpr-21, fzy-1, gcna-1, gkow-1, gmn-1, gogo-1, gon-4,
gpr-1, hasp-1, hcp-1, hcp-2, hil-2, hil-3, him-1, his-24, his-60, hlh-14, hlh-3, hmg-1.1, hmg-6, htz-1, hyls-1, icln-1, icp-1, igcm-1, igcm-3, igcm-4, ins-2, ins-3, isw-1, JC8.4, K02B12.2,
K07F5.16, K08F4.3, kbp-2, kbp-3, kbp-4, klp-19, kmo-2, knl-2, lelo-3, lin-17, lin-35, lin-53, lipl-7, lsm-5, M01D1.12, M03B6.4, M110.9, M117.3, mans-2, mcm-4, mcm-7, mdss-1, mdt-18, mdt-20, mdt-30,
mel-28, mes-4, mis-12, mix-1, mrp-6, nasp-1, ncam-1, ncbp-1, ndc-80, nop-1, npp-16, nyn-2, orc-1, orc-4, orc-5, pcaf-1, pcn-1, pid-3, pif-1, plrg-1, pold-2, pole-4, pri-1, pri-2, R04A9.9,
R13A5.11, rab-10, rabr-1, rad-54.L2, rae-1, rfc-3, rgs-1, rnp-3, rol-8, rpb-3, rsa-1, rsa-2, sart-3, sas-4, sas-5, sas-7, sdc-3, sdz-10, sdz-11, sdz-4, sdz-9, set-1, sgo-1, shc-2, ska-3,
skpt-1, skr-21, smc-4, smrn-1, smu-2, snpc-1.1, sox-2, spd-2, spe-57, spig-12, srg-2, srh-145, sss-1, sws-1, swsn-2.2, swsn-9, sysm-1, T01G5.8, T02C1.2, T05B4.13, T16A1.10, T19B4.5, T22C8.3, T23F6.3, T27A1.2,
tbb-4, toe-2, tofu-6, top-2, tost-1, tpxl-1, ttc-4, ttc-5, ugt-50, uig-1, unc-129, unc-39, unc-59, unc-61, unc-84, unc-85, ung-1, vps-51, W01A11.7, W04A8.1, wapl-1, wdr-5.3, wee-1.3, Y106G6H.16, Y17D7C.1,
Y17D7C.6, Y23H5A.2, Y27F2A.8, Y37E11AL.3, Y43F4B.10, Y45G5AM.7, Y47G6A.15, Y47G6A.31, Y50E8A.5, Y53F4B.9, Y58A7A.5, Y64G10A.7, Y69A2AR.28, Y71F9AL.6, Y75B8A.18, ZC21.10, zhit-1, ZK1127.12, ZK1127.3, ZK355.2, ZK512.1, ZK930.6, ZK973.8, zyg-1

Structure: ABalapaapp
embryonic cell
Identifier: WBbt:0006504
Parent terms: is a embryonic cell
